Organism: Schizosaccharomyces pombe
Source: PomBase single-locus phenotype annotations

Genes whose perturbation gives this phenotype (31):
- chp1 (heterochromatin (HP1) family chromodomain protein Chp1): chp1delta (deletion, reporter gene assay) PMID:30652128
- leo1 (RNA polymerase II-associated Paf1 complex protein Leo1): leo1delta (deletion, reporter gene assay) PMID:30652128
- spt4 (DSIF transcription elongation factor complex subunit Spt4): spt4delta (deletion, reporter gene assay) PMID:30652128
- ubc4 (ubiquitin-conjugating enzyme Ubc4): ubc4-P61S (amino_acid_mutation, Not assayed or wild type, Other) PMID:34292936
- mcm4 (MCM DNA helicase complex subunit Mcm4): cdc21-M68 (unknown, Not assayed or wild type, reporter gene assay) PMID:32341083; mcm4-tstd (fusion_or_chimera, Not assayed or wild type, reporter gene assay) PMID:32341083
- pku70 (Ku domain protein Pku70): pku70delta (deletion, gel electrophoresis) PMID:12628934
- fml1 (ATP-dependent 3' to 5' DNA helicase): fml1delta (deletion, cell growth assay) PMID:28977643
- lig4 (DNA repair ligase Lig4): lig4delta (deletion, gel electrophoresis) PMID:12628934
- tas3 (RITS complex subunit 3): tas3delta (deletion, reporter gene assay) PMID:30652128
- clr6 (class 1 histone deacetylase Clr6): clr6-1 (amino_acid_mutation, Not assayed or wild type, reporter gene assay) PMID:30652128
- mus81 (Holliday junction resolvase subunit Mus81): mus81delta (deletion, reporter gene assay) PMID:32341083
- swi6 (heterochromatin (HP1) family chromodomain protein Swi6): swi6delta (deletion, Other) PMID:31000521
- arb2 (argonaute binding protein 2): arb2delta (deletion, reporter gene assay) PMID:30652128
- rpb1 (DNA-directed RNA polymerase II subunit Rpb1): rpb1-CTD-S7A(r5-r29) (amino_acid_mutation, Not assayed or wild type, reporter gene assay) PMID:30652128
- dfp1 (Hsk1-Dfp1 kinase complex regulatory subunit Dfp1): dfp1-3A (amino_acid_mutation, Not assayed or wild type, Other) PMID:31000521
- epe1 (Jmjc domain-containing protein Epe1): epe1delta (deletion, reporter gene assay) PMID:30652128
- rad3 (ATR checkpoint kinase Rad3): rad3-D2249E (amino_acid_mutation, Not assayed or wild type, gel electrophoresis) PMID:18923422; rad3-N2235K (amino_acid_mutation, Not assayed or wild type, gel electrophoresis) PMID:18923422; rad3-D2230A (amino_acid_mutation, Not assayed or wild type, gel electrophoresis) PMID:18923422
- pom1 (DYRK family cell polarity protein kinase Pom1): pom1delta (deletion, reporter gene assay) PMID:37237082
- clr4 (histone lysine H3-K9 methyltransferase (Suv39) Clr4): clr4-W31G (amino_acid_mutation, Not assayed or wild type, reporter gene assay) PMID:30652128; clr4-set (amino_acid_mutation, Not assayed or wild type, reporter gene assay) PMID:30652128; clr4delta (deletion, reporter gene assay) PMID:30652128
- rdp1 (RNA-directed RNA polymerase (RDRC) Rdp1): rdp1delta (deletion, reporter gene assay) PMID:30652128
- arb1 (argonaute inhibitor protein 1): arb1delta (deletion, reporter gene assay) PMID:30652128
- rik1 (CLRC ubiquitin ligase complex WD repeat protein Rik1): rik1delta (deletion, reporter gene assay) PMID:30652128
- slf1 (protein Slf1): slf1delta (deletion, reporter gene assay) PMID:37237082
- hht2 (histone H3 h3.2): hht2-K9A (amino_acid_mutation, Not assayed or wild type, reporter gene assay) PMID:30652128; hht2-K9R (amino_acid_mutation, Not assayed or wild type, reporter gene assay) PMID:30652128
- rad51 (RecA family recombinase RAD51): rad51delta (deletion, reporter gene assay) PMID:37237082; rad51delta (deletion, gel electrophoresis) PMID:23093942; rad51delta (deletion, reporter gene assay) PMID:30652128
- elg1 (DNA replication factor C complex subunit Elg1): elg1delta (deletion, Other) PMID:34292936
- pcn1 (DNA polymerase delta processivity factor): pcn1-D150E (amino_acid_mutation, Not assayed or wild type, Other) PMID:34292936; pcn1-K107R,D150E (amino_acid_mutation, Not assayed or wild type, Other) PMID:34292936
- mhf1 (protein mhf1): mhf1-L78R (amino_acid_mutation, Not assayed or wild type, cell growth assay) PMID:28977643
- ago1 (argonaute): ago1delta (deletion, reporter gene assay) PMID:30652128
- rad52 (DNA recombination mediator Rad52 (previously Rad22)): rad52delta (deletion, gel electrophoresis) PMID:23093942
- dcr1 (dicer): dcr1delta (deletion, reporter gene assay) PMID:30652128

Further genes annotated to more specific terms (8):
- cdc27 (DNA polymerase delta subunit Cdc27)
- cdc6 (DNA-directed DNA polymerase delta Cdc6)
- pol1 (DNA-directed DNA polymerase alpha catalytic subunit POL1)
- rad54 (DNA repair protein)
- rad55 (DNA recombination mediator, RecA family ATPase Rad55/Rhp55)
- rqh1 (RecQ type DNA helicase Rqh1)
- swi1 (replication fork protection complex subunit Swi1)
- ter1 (ncRNA)

Phenotype: increased gross chromosomal rearrangement
A cell phenotype in which large chromosomal rearrangements occur more frequently than in wild type cells. Chromosomal rearrangements may include deletions, duplications, inversions, and translocations.
Identifier: FYPO:0001740
Synonyms: increased occurrence of gross chromosomal rearrangement
Parent terms: is a abnormal chromosome organization
Child terms with annotated genes: increased chromosomal translocation (2); increased isochromosome formation (13); increased subtelomeric DNA amplification during G0 (1); increased chromosomal truncation (2)
